# cellular response to nutrient levels (GO:0031669)

Organism: Caenorhabditis elegans
Source: WormEnrichr library Coexpression Predicted GO Biological Process 2018
Set type: genes predicted for the term from their co-expression with genes already linked to it

Genes (125):
aap-1, abi-1, air-1, aka-1, ari-1.4, atx-3, C04B4.2, C17G10.1, C47E12.2, cdc-25.1, cdc-7, cec-10, cep-1, cfp-1, chn-1, cku-70, clk-2, coh-4, cpb-3, cpna-3, crml-1, ctf-4, cyb-2.1, cyb-2.2, czw-1,
daf-18, dhhc-3, drsh-1, edc-3, ego-1, eif-2A, eri-1, erl-1, exos-3, F40F8.11, F44B9.8, F52B5.2, F52C6.3, F56D2.2, fem-3, fsn-1, gld-3, glp-1, gon-14, gon-4, gro-1, him-17, him-3, hira-1, hop-1,
hpo-9, hpr-17, hxk-1, ima-1, ima-2, inx-14, inx-22, kin-18, lem-3, lex-1, marc-3, mcm-10, mdt-8, meg-1, meg-2, meg-3, meg-4, mei-2, mel-26, met-2, mex-5, mex-6, mig-5, mre-11, msh-2,
mut-7, nasp-2, nfx-1, nish-1, nos-1, npp-22, nxf-2, oma-2, orc-1, patr-1, pgap-1, pgm-3, pgs-1, plk-1, pos-1, prp-18, puf-5, puf-6, puf-8, rad-51, rars-2, rcor-1, rde-3, rde-4, rtel-1,
sin-3, slx-1, snpc-1.2, spn-4, spr-2, sqv-5, srgp-1, sun-1, swah-1, tbcd-1, tbp-1, tdpt-1, ufd-3, ulp-1, usip-1, usp-46, usp28, vps-39, wee-1.3, xpa-1, zif-1, zipt-7.1, ZK973.1, ztf-8, zyg-11
